phosphatidylethanolamine biosynthetic process
Candida parapsilosis CDC317, Gene Ontology annotations

The chemical reactions and pathways resulting in the formation of phosphatidylethanolamine, any of a class of glycerophospholipids in which a phosphatidyl group is esterified to the hydroxyl group of ethanolamine.

Identifier: GO:0006646
Synonyms: phosphatidylethanolamine anabolism; phosphatidylethanolamine biosynthesis; phosphatidylethanolamine formation; phosphatidylethanolamine synthesis
Parent terms: is a phosphatidylethanolamine metabolic process; is a glycerophospholipid biosynthetic process
Aspect: biological process
Evidence codes: IEA electronic annotation

Genes annotated directly (3):
- CHO1 (CDP-diacylglycerol-serine O-phosphatidyltransferase): acts upstream of or within, IEA
- PSD1 (phosphatidylserine decarboxylase 1): acts upstream of or within, IEA
- PSD2 (phosphatidylserine decarboxylase 2): acts upstream of or within, IEA
